Kinase: MAPK15 (mitogen-activated protein kinase 15)
Species: Homo sapiens
Database: KEA3, Cheng.PPI library
Content: binding partners compiled by Cheng and colleagues

Interacting proteins (7):
- TGFB1I1 (transforming growth factor beta 1 induced transcript 1)
- SRC (SRC proto-oncogene, non-receptor tyrosine kinase)
- CSK (C-terminal Src kinase)
- MBP (myelin basic protein)
- CLIC3 (CLIC family member 3)
- PSME1 (proteasome activator subunit 1)
- NR3C1 (nuclear receptor subfamily 3 group C member 1)
